Organism: Homo sapiens
Source: Harmonizome dataset GeneRIF Biological Term Annotations
Set type: biological term
Association: gene-biological term associations from literature-supported statements describing functions of genes
Measurement: association by literature curation

Genes (16):
APOE, CD36, CD47, DCC, FGF2, GNB3, MEOX2, MMP9, NOTCH3, NTN1, PDGFC, PROC, SIRT1, SLC2A1, TNFSF12, VEGFA

Gene set: neurovascular
